Organism: Homo sapiens
Source: ChEA3 tissue library, colon
Content: genes co-expressed with the factor in samples of this tissue

Co-expressed genes (300):
SMPDL3B, HNRNPA1P7, SLC25A51, GS1-114I9.3, CRADD, C3orf38, BPHL, PSPC1P1, GCSHP3, FSIP1, UPK1A, AC244489.1, PPP1R36, NSUN3, RBBP4P2, RPL23AP11, THTPA, RP11-6B6.3, C1QTNF9B, FLVCR2, RP11-1223D19.2, ARSLP1, PRPF18, SMIM2, CALM1,
MIPEPP3, SLC25A34, RP11-307N16.6, RP3-342P20.2, OR2A4, SLC37A4, OR7E14P, MISFA, RP11-206L10.8, LMAN1L, NOL12, RP11-83J16.3, RP11-111F5.5, NPIPA8, MRAP, CCDC196, RP1-37E16.12, RP11-756A22.7, RPS10P14, SMIM31, PDXDC2P, ZNF564, RP11-763B22.3, ACYP2, RP11-104G3.2,
RP11-145E5.5, MRPS31P4, RP11-77K12.5, RP11-1277A3.2, CSPG4P5, ZNF718, NUDT7, RP11-260N14.1, CD99P1, RP11-236F9.2, MRPL35P3, RP13-726E6.2, TSTD3P, ZNF705A, RP11-69H7.2, LRRC37A6P, HNRNPA1P9, HSD3BP5, AC092835.2, KRT18P60, C3orf85, PPIEL, EMG1, RBMY2TP, RPL23AP34,
RBMY2EP, CA3, ZBTB45P1, GJA9, ARMH4, RPL23AP2, CTD-2331H12.8, SMIM26, SULT1A3, BMS1P21, LMNTD1, MATN1, IGHV3-76, RP11-505K9.4, PARG, RP11-108M9.5, DLEC1, BMS1P7, RNF2P1, ANOS2P, GPR61, PSMC1P9, AL365273.1, MRPS31, RP4-614O4.11,
CTD-2547E10.6, ABCB1, ZNF823, RPL23AP64, LDHAL6B, RNASE4, IMPA1P1, SPTLC1P1, OR7E12P, RP11-343C2.7, ZNF550, SLC44A3-AS1, ASS1P1, OR14A2, BMS1P3, CTC-250P20.2, BOLA3P3, RPL13P6, RP11-98L12.2, OR52H2P, ADIRF, ENPP7P4, AC092573.2, DASS-23B5.1, AC130709.1,
RP11-100G15.12, MGAM2, SMURF2P1, NPM1P26, RPL23AP32, RP11-553K23.2, HMGN2P35, TTC36, PTP4A1P6, OR5BK1P, RP13-210D15.4, AC005779.2, ZNF512, RP11-84A14.6, FTH1P16, CCDC175, SPINK7, RP11-264F23.1, RP11-73B2.6, XX-FW81066F1.2, ENPP7P7, MOXD2P, BMS1P4, HMGN2P47, HMGN2P38,
DEFB109B, MRPS6P2, UOX, RP11-50E11.2, CTC-295J13.3, ENPP7P3, RP11-15B24.3, RP11-481L19.3, CLDN34, DEFB131A, TRGV1, RP11-157L3.6, GIMD1, CTD-2207L17.1, PGBD4P3, AC144568.4, GLUD1P6, RP11-141C7.5, CTD-2313N18.7, PRAC2, LIAT1, ZNF839P1, RP11-303G3.6, AP005242.1, FKBP4P1,
RP3-511B24.5, RP11-475I24.9, SCAMP1, GPR79P, CTXN2, RP1-172N19.1, ALG1L2, RP11-369J21.13, RP13-210D15.9, PDZK1P1, RP11-885B4.2, RP11-481L19.2, RP11-382B18.5, RP11-403I13.9, PARP4P3, FAM25BP, RP11-403I13.4, CEACAM20, IDSP1, AL450992.6, AC131097.4, PPP1R2P1, CYP4A26P, AC068279.3, DEFB109D,
RP11-690I21.3, RP11-262H14.11, UBE2L2, OR7E13P, NPM1P43, MT1CP, RP11-1221G12.2, CPLX3, AP002884.2, DEFB109A, AC090958.5, MRPS9, NUPR2, SULT1A2, AC068533.7, AC007228.8, NBPF5P, RP4-533D7.3, PFN1P3, FAM25G, NBPF1, LEFTY2, PDXDC1, RP11-697N18.3, HMGB1P35,
UCHL3, CALR4P, RP11-433C9.3, RP11-96C23.11, RP11-848G14.2, AC025263.3, PPP1R2P2, SPDYE18, RP11-119D9.4, AC010642.2, IFITM4P, FAM86FP, RP11-508N22.9, RPL12P14, RP11-15H20.8, OR5AH1P, RP11-12A20.11, AAMDC, GRIFIN, GS1-124K5.8, RP11-727A23.8, WASHC2FP, RP11-402G3.3, CR848007.2, ENPP7P2,
RP11-402G3.5, FAM25A, KRTAP5-2, OR2C3, AKAP17BP, ACOT6, AC009120.3, PRSS51, ST3GAL1P1, RP11-1396O13.1, FRG1HP, RP11-495P10.10, ENPP7P1, RP11-23J9.6, HSFY2, RFPL1, AC004381.8, AC018804.6, AC007283.4, AC010547.9, RP5-937E21.8, OR52V1P, HCG22, MT1DP, RP11-74M13.5,
GFER, PFN1P4, TMED6, RP11-474N8.9, STRIP1, RP11-214K3.25, UBE2Q2P16, MED28P7, H3P4, OR2A1, RP11-343C2.9, BP-2171C21.2, KRT89P, TDH, AC016582.2, RP11-192I24.1, RP11-586K12.13, CCDC150P1, RP11-204M4.2, TMEM191B, CTD-2116N17.1, BMS1P2, MRPS31P5, ETDB, RP11-64D22.5

Transcription factor: ZNF57 (zinc finger protein 57)
